# Thymus Neoplasms

Organism: Homo sapiens
Source: DisGeNET, curated associations
Class: Neoplastic Process

Associated genes (4):
- TP53 (tumor protein p53): score 0.51; CGI; 0 papers
- HRAS (HRas proto-oncogene, GTPase): score 0.30; CGI; 0 papers
- KIT (KIT proto-oncogene, receptor tyrosine kinase): score 0.30; CGI; 0 papers
- CD274 (CD274 molecule): score 0.30; CTD; 1 papers

UMLS: C3714644
